Aplasia/Hypoplasia of the tongue
Homo sapiens, Human Phenotype Ontology gene annotations

Absence or underdevelopment of the tongue.

Identifier: HP:0010295
Synonyms: Lingual aplasia/hypoplasia
Parent terms: is a Abnormal tongue morphology
Child terms with annotated genes: Microglossia (18); Aglossia (1)

Genes with this phenotype in their diseases (22):
- TMEM231 (transmembrane protein 231): Meckel syndrome (ORPHA:564, occasional)
- CEP290 (centrosomal protein 290): Meckel syndrome (ORPHA:564, occasional)
- PLXND1 (plexin D1): Moebius syndrome (ORPHA:570, occasional)
- TCTN3 (tectonic family member 3): Meckel syndrome (ORPHA:564, occasional)
- TMEM237 (transmembrane protein 237): Meckel syndrome (ORPHA:564, occasional)
- CC2D2A (coiled-coil and C2 domain containing 2A): Meckel syndrome (ORPHA:564, occasional)
- MYMX (myomixer, myoblast fusion factor): Carey-Fineman-Ziter syndrome (ORPHA:1358, very frequent)
- MKS1 (MKS transition zone complex subunit 1): Meckel syndrome (ORPHA:564, occasional)
- MYMK (myomaker, myoblast fusion factor): Carey-Fineman-Ziter syndrome (ORPHA:1358, very frequent)
- TMEM107 (transmembrane protein 107): Meckel syndrome (ORPHA:564, occasional)
- TMEM67 (transmembrane protein 67): Meckel syndrome (ORPHA:564, occasional)
- TXNDC15 (thioredoxin domain containing 15): Meckel syndrome (ORPHA:564, occasional)
- B9D2 (B9 domain containing 2): Meckel syndrome (ORPHA:564, occasional)
- RPGRIP1 (RPGR interacting protein 1): Meckel syndrome (ORPHA:564, occasional)
- B9D1 (B9 domain containing 1): Meckel syndrome (ORPHA:564, occasional)
- TMEM216 (transmembrane protein 216): Meckel syndrome (ORPHA:564, occasional)
- RPGRIP1L (RPGRIP1 like): Meckel syndrome (ORPHA:564, occasional)
- VPS13B (vacuolar protein sorting 13 homolog B): Cohen syndrome (ORPHA:193, very frequent)
- REV3L (REV3 like, DNA directed polymerase zeta catalytic subunit): Moebius syndrome (ORPHA:570, occasional)
- TCTN2 (tectonic family member 2): Meckel syndrome (ORPHA:564, occasional)
- CSPP1 (centrosome and spindle pole associated protein 1): Meckel syndrome (ORPHA:564, occasional)
- TCTN1 (tectonic family member 1): Meckel syndrome (ORPHA:564, occasional)

Further genes annotated to more specific terms (17):
BMP4, DHCR7, ECM1, EDN1, GLI3, GNAI3, LMNB2, NEK1, OTX2, PLCB4, PRRX1, PTDSS1, RBBP8, ROR2, SMO, TBX15, TRIM37
